Organism: Homo sapiens
Source: Harmonizome dataset InterPro Predicted Protein Domain Annotations
Set type: protein domain
Association: protein-protein domain associations by sequence similarity to domain signatures
Measurement: association by computational motif search

Genes (12):
SIRT2, NNT, SIRT1, SIRT3, SIRT5, HACL2, SIRT7, SIRT4, DHPS, HACL1, ETFA, SIRT6

Set: DHS-like NAD/FAD-binding domain
Link: https://www.ebi.ac.uk/interpro/entry/IPR029035
